Category: Transmembrane protein: seven transmembrane receptor: srh
Species: Caenorhabditis elegans
Database: WormCat

Genes (216):
srh-1, srh-10, srh-100, srh-102, srh-104, srh-105, srh-109, srh-11, srh-111, srh-112, srh-113, srh-115, srh-116, srh-118, srh-119, srh-120, srh-122, srh-123, srh-125, srh-127, srh-128, srh-129, srh-130, srh-131, srh-132,
srh-133, srh-134, srh-135, srh-136, srh-137, srh-138, srh-139, srh-140, srh-141, srh-142, srh-145, srh-146, srh-147, srh-148, srh-149, srh-15, srh-154, srh-159, srh-16, srh-166, srh-167, srh-169, srh-170, srh-171, srh-172,
srh-173, srh-174, srh-177, srh-178, srh-179, srh-18, srh-180, srh-181, srh-182, srh-183, srh-184, srh-185, srh-186, srh-187, srh-19, srh-190, srh-192, srh-193, srh-194, srh-195, srh-199, srh-20, srh-200, srh-201, srh-203,
srh-204, srh-206, srh-207, srh-209, srh-21, srh-211, srh-212, srh-213, srh-214, srh-215, srh-216, srh-217, srh-218, srh-219, srh-22, srh-220, srh-222, srh-223, srh-227, srh-228, srh-229, srh-23, srh-231, srh-233, srh-234,
srh-235, srh-236, srh-237, srh-239, srh-24, srh-240, srh-241, srh-243, srh-244, srh-245, srh-246, srh-247, srh-248, srh-25, srh-250, srh-251, srh-252, srh-255, srh-257, srh-258, srh-264, srh-265, srh-266, srh-268, srh-269,
srh-27, srh-270, srh-271, srh-272, srh-274, srh-275, srh-276, srh-277, srh-279, srh-28, srh-281, srh-282, srh-283, srh-284, srh-286, srh-287, srh-288, srh-289, srh-290, srh-291, srh-292, srh-293, srh-295, srh-296, srh-297,
srh-298, srh-299, srh-3, srh-30, srh-300, srh-301, srh-303, srh-304, srh-305, srh-308, srh-31, srh-32, srh-33, srh-34, srh-35, srh-36, srh-37, srh-38, srh-39, srh-4, srh-40, srh-41, srh-42, srh-44, srh-45,
srh-46, srh-47, srh-48, srh-49, srh-5, srh-50, srh-51, srh-52, srh-55, srh-56, srh-57, srh-59, srh-60, srh-61, srh-62, srh-63, srh-67, srh-68, srh-69, srh-7, srh-70, srh-71, srh-72, srh-73, srh-74,
srh-75, srh-76, srh-78, srh-79, srh-8, srh-80, srh-82, srh-83, srh-87, srh-88, srh-89, srh-92, srh-95, srh-97, srh-98, srh-99
